Organism: Xenopus laevis
Source: Alliance of Genome Resources disease annotations
Evidence codes: IEA electronic annotation

Associated genes (2):
- hamp.L (hepcidin 1 L homeolog): implicated via orthology, IEA based on HAMP (Hsa)
- hamp.S (hepcidin 1 S homeolog): implicated via orthology, IEA based on HAMP (Hsa)

Disease: hemochromatosis type 2B
A hemochromatosis type 2 that has material basis in homozygous mutation in the HAMP gene on chromosome 19q13.
Identifier: DOID:0111032
Synonyms: HAMP-RELATED CONDITION; HFE2B
Parent terms: is a hemochromatosis type 2
